Module: enriched in NK cells (II) (M61.0)
Species: Homo sapiens
Database: Blood transcription modules (Li and others, 2014)

Genes (24):
- KIR2DL1 (killer cell immunoglobulin like receptor, two Ig domains and long cytoplasmic tail 1)
- CD7 (CD7 molecule)
- KIR3DL1 (killer cell immunoglobulin like receptor, three Ig domains and long cytoplasmic tail 1)
- TARP (TCR gamma alternate reading frame protein)
- KIR2DS1 (killer cell immunoglobulin like receptor, two Ig domains and short cytoplasmic tail 1)
- ADGRG1 (adhesion G protein-coupled receptor G1)
- KLRF1 (killer cell lectin like receptor F1)
- PVRIG (PVR related immunoglobulin domain containing)
- KLRK1 (killer cell lectin like receptor K1)
- KIR2DL3 (killer cell immunoglobulin like receptor, two Ig domains and long cytoplasmic tail 3)
- IL2RB (interleukin 2 receptor subunit beta)
- KIR2DS4 (killer cell immunoglobulin like receptor, two Ig domains and short cytoplasmic tail 4 (gene/pseudogene))
- KIR3DL3 (killer cell immunoglobulin like receptor, three Ig domains and long cytoplasmic tail 3)
- KIR2DL2 (killer cell immunoglobulin like receptor, two Ig domains and long cytoplasmic tail 2)
- CD96 (CD96 molecule)
- KIR2DS2 (killer cell immunoglobulin like receptor, two Ig domains and short cytoplasmic tail 2)
- S1PR5 (sphingosine-1-phosphate receptor 5)
- KLRB1 (killer cell lectin like receptor B1)
- KIR2DL5A (killer cell immunoglobulin like receptor, two Ig domains and long cytoplasmic tail 5A)
- KIR2DS3 (killer cell immunoglobulin like receptor, two Ig domains and short cytoplasmic tail 3)
- NKG7 (natural killer cell granule protein 7)
- CD247 (CD247 molecule)
- TGFBR3 (transforming growth factor beta receptor 3)
- KIR2DS5 (killer cell immunoglobulin like receptor, two Ig domains and short cytoplasmic tail 5)
